Oligodendrocyte progenitor cell, Embryonic prefrontal cortex
Homo sapiens, CellMarker 2.0

Cell Ontology: CL:0002453
Papers: A single-cell RNA-seq survey of the developmental landscape of the human prefrontal cortex. Nature 2018 (PMID 29539641)
Tissue: Embryonic prefrontal cortex
Condition: normal

Marker genes (114):
- ABRACL (ABRA C-terminal like): single-cell sequencing (PMID 29539641)
- ALCAM (activated leukocyte cell adhesion molecule): single-cell sequencing (PMID 29539641)
- ANGPTL2 (angiopoietin like 2): single-cell sequencing (PMID 29539641)
- ANXA5 (annexin A5): single-cell sequencing (PMID 29539641)
- APOD (apolipoprotein D): single-cell sequencing (PMID 29539641)
- ARC (activity regulated cytoskeleton associated protein): single-cell sequencing (PMID 29539641)
- ARL4A (ARF like GTPase 4A): single-cell sequencing (PMID 29539641)
- B2M (beta-2-microglobulin): single-cell sequencing (PMID 29539641)
- BCAN (brevican): single-cell sequencing (PMID 29539641)
- BCHE (butyrylcholinesterase): single-cell sequencing (PMID 29539641)
- BCL11A (BCL11 transcription factor A): single-cell sequencing (PMID 29539641)
- BRINP3 (BMP/retinoic acid inducible neural specific 3): single-cell sequencing (PMID 29539641)
- C2orf80 (chromosome 2 open reading frame 80): single-cell sequencing (PMID 29539641)
- CA10 (carbonic anhydrase 10 (inactive)): single-cell sequencing (PMID 29539641)
- CADM2 (cell adhesion molecule 2): single-cell sequencing (PMID 29539641)
- CD24 (CD24 molecule): single-cell sequencing (PMID 29539641)
- CD63 (CD63 molecule): single-cell sequencing (PMID 29539641)
- CD82 (CD82 molecule): single-cell sequencing (PMID 29539641)
- CD9 (CD9 molecule): single-cell sequencing (PMID 29539641)
- CNP (2',3'-cyclic nucleotide 3' phosphodiesterase): single-cell sequencing (PMID 29539641)
- CNTN1 (contactin 1): single-cell sequencing (PMID 29539641)
- COL20A1 (collagen type XX alpha 1 chain): single-cell sequencing (PMID 29539641)
- COL9A1 (collagen type IX alpha 1 chain): single-cell sequencing (PMID 29539641)
- CSPG5 (chondroitin sulfate proteoglycan 5): single-cell sequencing (PMID 29539641)
- CSRP2 (cysteine and glycine rich protein 2): single-cell sequencing (PMID 29539641)
- CST3 (cystatin C): single-cell sequencing (PMID 29539641)
- DBI (diazepam binding inhibitor, acyl-CoA binding protein): single-cell sequencing (PMID 29539641)
- DCX (doublecortin): single-cell sequencing (PMID 29539641)
- DUSP6 (dual specificity phosphatase 6): single-cell sequencing (PMID 29539641)
- EDNRB (endothelin receptor type B): single-cell sequencing (PMID 29539641)
- ELAVL4 (ELAV like RNA binding protein 4): single-cell sequencing (PMID 29539641)
- ENC1 (ectodermal-neural cortex 1): single-cell sequencing (PMID 29539641)
- EPB41L2 (erythrocyte membrane protein band 4.1 like 2): single-cell sequencing (PMID 29539641)
- EPN2 (epsin 2): single-cell sequencing (PMID 29539641)
- ETV1 (ETS variant transcription factor 1): single-cell sequencing (PMID 29539641)
- ETV5 (ETS variant transcription factor 5): single-cell sequencing (PMID 29539641)
- FIBIN (fin bud initiation factor homolog): single-cell sequencing (PMID 29539641)
- GATM (glycine amidinotransferase): single-cell sequencing (PMID 29539641)
- GNG7 (G protein subunit gamma 7): single-cell sequencing (PMID 29539641)
- GPM6B (glycoprotein M6B): single-cell sequencing (PMID 29539641)
- GPR17 (G protein-coupled receptor 17): single-cell sequencing (PMID 29539641)
- GRID2 (glutamate ionotropic receptor delta type subunit 2): single-cell sequencing (PMID 29539641)
- IGFBPL1 (insulin like growth factor binding protein like 1): single-cell sequencing (PMID 29539641)
- ITGB8 (integrin subunit beta 8): single-cell sequencing (PMID 29539641)
- ITM2C (integral membrane protein 2C): single-cell sequencing (PMID 29539641)
- KANK1 (KN motif and ankyrin repeat domains 1): single-cell sequencing (PMID 29539641)
- LHFPL3 (LHFPL tetraspan subfamily member 3): single-cell sequencing (PMID 29539641)
- LIMA1 (LIM domain and actin binding 1): single-cell sequencing (PMID 29539641)
- LINC01551 (long independently transcribed non-coding RNA 1551): single-cell sequencing (PMID 29539641)
- LMF1 (lipase maturation factor 1): single-cell sequencing (PMID 29539641)
- LRRC4C (leucine rich repeat containing 4C): single-cell sequencing (PMID 29539641)
- LSAMP (limbic system associated membrane protein): single-cell sequencing (PMID 29539641)
- LUZP2 (leucine zipper protein 2): single-cell sequencing (PMID 29539641)
- MLLT11 (MLLT11 transcription factor 7 cofactor): single-cell sequencing (PMID 29539641)
- MMP2 (matrix metallopeptidase 2): single-cell sequencing (PMID 29539641)
- MT3 (metallothionein 3): single-cell sequencing (PMID 29539641)
- NEUROD2 (neuronal differentiation 2): single-cell sequencing (PMID 29539641)
- NEUROD6 (neuronal differentiation 6): single-cell sequencing (PMID 29539641)
- NKAIN4 (sodium/potassium transporting ATPase interacting 4): single-cell sequencing (PMID 29539641)
- NKX2-2 (NK2 homeobox 2): single-cell sequencing (PMID 29539641)
- NOVA1 (NOVA alternative splicing regulator 1): single-cell sequencing (PMID 29539641)
- NSG1 (neuronal vesicle trafficking associated 1): single-cell sequencing (PMID 29539641)
- NXPH1 (neurexophilin 1): single-cell sequencing (PMID 29539641)
- OCIAD2 (OCIA domain containing 2): single-cell sequencing (PMID 29539641)
- OLIG1 (oligodendrocyte transcription factor 1): single-cell sequencing (PMID 29539641)
- OLIG2 (oligodendrocyte transcription factor 2): single-cell sequencing (PMID 29539641)
- OMG (oligodendrocyte myelin glycoprotein): single-cell sequencing (PMID 29539641)
- PCDH15 (protocadherin related 15): single-cell sequencing (PMID 29539641)
- PDE4B (phosphodiesterase 4B): single-cell sequencing (PMID 29539641)
- PDGFRA (platelet derived growth factor receptor alpha): single-cell sequencing (PMID 29539641)
- PLAT (plasminogen activator, tissue type): single-cell sequencing (PMID 29539641)
- PLEKHB1 (pleckstrin homology domain containing B1): single-cell sequencing (PMID 29539641)
- PLLP (plasmolipin): single-cell sequencing (PMID 29539641)
- PLPP3 (phospholipid phosphatase 3): reported as PPAP2B; single-cell sequencing (PMID 29539641)
- PMP2 (peripheral myelin protein 2): single-cell sequencing (PMID 29539641)
- PON2 (paraoxonase 2): single-cell sequencing (PMID 29539641)
- PSAT1 (phosphoserine aminotransferase 1): single-cell sequencing (PMID 29539641)
- PTN (pleiotrophin): single-cell sequencing (PMID 29539641)
- PTPRZ1 (protein tyrosine phosphatase receptor type Z1): single-cell sequencing (PMID 29539641)
- RAB31 (RAB31, member RAS oncogene family): single-cell sequencing (PMID 29539641)
- RAMP1 (receptor activity modifying protein 1): single-cell sequencing (PMID 29539641)
- RFTN2 (raftlin family member 2): single-cell sequencing (PMID 29539641)
- RHOC (ras homolog family member C): single-cell sequencing (PMID 29539641)
- RND3 (Rho family GTPase 3): single-cell sequencing (PMID 29539641)
- RTN1 (reticulon 1): single-cell sequencing (PMID 29539641)
- S100B (S100 calcium binding protein B): single-cell sequencing (PMID 29539641)
- SCD5 (stearoyl-CoA desaturase 5): single-cell sequencing (PMID 29539641)
- SCN1A (sodium voltage-gated channel alpha subunit 1): single-cell sequencing (PMID 29539641)
- SCRG1 (stimulator of chondrogenesis 1): single-cell sequencing (PMID 29539641)
- SEMA5A (semaphorin 5A): single-cell sequencing (PMID 29539641)
- SERPINE2 (serpin family E member 2): single-cell sequencing (PMID 29539641)
- SEZ6L (seizure related 6 homolog like): single-cell sequencing (PMID 29539641)
- SHTN1 (shootin 1): single-cell sequencing (PMID 29539641)
- SIRT2 (sirtuin 2): single-cell sequencing (PMID 29539641)
- SLC35F1 (solute carrier family 35 member F1): single-cell sequencing (PMID 29539641)
- SLITRK2 (SLIT and NTRK like family member 2): single-cell sequencing (PMID 29539641)
- SOX10 (SRY-box transcription factor 10): single-cell sequencing (PMID 29539641)
- SOX4 (SRY-box transcription factor 4): single-cell sequencing (PMID 29539641)
- SOX6 (SRY-box transcription factor 6): single-cell sequencing (PMID 29539641)
- SOX8 (SRY-box transcription factor 8): single-cell sequencing (PMID 29539641)
- SPARC (secreted protein acidic and cysteine rich): single-cell sequencing (PMID 29539641)
- SPATA6 (spermatogenesis associated 6): single-cell sequencing (PMID 29539641)
- SPRY1 (sprouty RTK signaling antagonist 1): single-cell sequencing (PMID 29539641)
- SPRY4 (sprouty RTK signaling antagonist 4): single-cell sequencing (PMID 29539641)
- STMN2 (stathmin 2): single-cell sequencing (PMID 29539641)
- SYT1 (synaptotagmin 1): single-cell sequencing (PMID 29539641)
- TMEM161B-DT (TMEM161B divergent transcript): reported as TMEM161B-AS1; single-cell sequencing (PMID 29539641)
- TMSB10 (thymosin beta 10): single-cell sequencing (PMID 29539641)
- TRIB2 (tribbles pseudokinase 2): single-cell sequencing (PMID 29539641)
- TSC22D4 (TSC22 domain family member 4): single-cell sequencing (PMID 29539641)
- TSPAN7 (tetraspanin 7): single-cell sequencing (PMID 29539641)
- TTYH1 (tweety family member 1): single-cell sequencing (PMID 29539641)
- TUBB3 (tubulin beta 3 class III): single-cell sequencing (PMID 29539641)
- VXN (vexin): reported as C8orf46; single-cell sequencing (PMID 29539641)
